# dendritic spine membrane

Organism: Danio rerio
Source: Gene Ontology annotations
Aspect: cellular component
Evidence codes: IBA biological aspect of ancestor; IEA electronic annotation; ISS sequence or structural similarity

The portion of the plasma membrane surrounding a dendritic spine.

Genes annotated directly (7):
- atp6ap2 (ATPase H+ transporting accessory protein 2): located in, IEA
- dagla (diacylglycerol lipase, alpha): located in, IEA
- gper1 (G protein-coupled estrogen receptor 1): located in, IEA
- shisa7a (shisa family member 7a): is active in, IBA
- shisa7b (shisa family member 7): is active in, IBA
- shisa9a (shisa family member 9a): is active in, IBA | located in, ISS; IEA
- shisa9b (shisa family member 9b): is active in, IBA | located in, ISS; IEA

Identifier: GO:0032591
Parent terms: is a neuron projection membrane; is a synaptic membrane; part of dendrite membrane; part of dendritic spine
